# methylmalonic acidemia pathway

Organism: Homo sapiens
Source: Rat Genome Database Pathway Ontology annotations
Evidence codes: EXP inferred from experiment

An inherited condition resulting from alterations in the metabolic pathway whereby methylmalonyl-coenzyme A (CoA) is converted into succinyl-CoA.

Genes annotated directly: EXP from SMPDB (30):
- MCEE (methylmalonyl-CoA epimerase)
- BCKDHB (branched chain keto acid dehydrogenase E1 subunit beta)
- IVD (isovaleryl-CoA dehydrogenase)
- ALDH2 (aldehyde dehydrogenase 2 family member)
- PCCB (propionyl-CoA carboxylase subunit beta)
- ALDH6A1 (aldehyde dehydrogenase 6 family member A1)
- HSD17B10 (hydroxysteroid 17-beta dehydrogenase 10)
- ACAD8 (acyl-CoA dehydrogenase family member 8)
- MCCC1 (methylcrotonyl-CoA carboxylase subunit 1)
- BCKDHA (branched chain keto acid dehydrogenase E1 subunit alpha)
- ACADM (acyl-CoA dehydrogenase medium chain)
- OXCT1 (3-oxoacid CoA-transferase 1)
- AUH (AU RNA binding methylglutaconyl-CoA hydratase)
- HIBCH (3-hydroxyisobutyryl-CoA hydrolase)
- ACADSB (acyl-CoA dehydrogenase short/branched chain)
- MMUT (methylmalonyl-CoA mutase)
- DLD (dihydrolipoamide dehydrogenase)
- HMGCL (3-hydroxy-3-methylglutaryl-CoA lyase)
- AOX1 (aldehyde oxidase 1)
- ACAA2 (acetyl-CoA acyltransferase 2)
- PCCA (propionyl-CoA carboxylase subunit alpha)
- ECHS1 (enoyl-CoA hydratase, short chain 1)
- HMGCS2 (3-hydroxy-3-methylglutaryl-CoA synthase 2)
- ACADS (acyl-CoA dehydrogenase short chain)
- BCAT1 (branched chain amino acid transaminase 1)
- ABAT (4-aminobutyrate aminotransferase)
- ACAT1 (acetyl-CoA acetyltransferase 1)
- DBT (dihydrolipoamide branched chain transacylase E2)
- MCCC2 (methylcrotonyl-CoA carboxylase subunit 2)
- HIBADH (3-hydroxyisobutyrate dehydrogenase)

Further genes annotated to more specific terms (5):
- ACACA (acetyl-CoA carboxylase alpha)
- ACSS1 (acyl-CoA synthetase short chain family member 1)
- ACSS3 (acyl-CoA synthetase short chain family member 3)
- LDHAL6B (lactate dehydrogenase A like 6B)
- MLYCD (malonyl-CoA decarboxylase)

Identifier: PW:0001810
Synonyms: methylmalonic acidemia disease pathway
Parent terms: is a inborn error of amino acid metabolism pathway
Child terms with annotated genes: methylmalonic aciduria, cobalamin-related pathway (19)
